Transcription factor: TP53 (tumor protein p53)
Species: Homo sapiens
Database: ChEA3 tissue library, other lower GI
Content: genes co-expressed with the factor in samples of this tissue

Co-expressed genes (300):
RAB34, IFI27L2, TXN, APOBEC3C, NAT14, MZT2B, HCFC1R1, BEX3, SNRPD2, MAGED4B, UQCC2, RPL37, NT5DC2, MDK, SIVA1, PRMT1, ZNF703, ERCC1, MPG, CUTA, NME1, RPS15A, YIF1A, CDK4, RPS28,
NHP2, RBP1, NUDT1, B4GALT7, SNHG32, GYPC, PEMT, TOP1MT, COPS6, BRF2, IGFBP2, POLR2F, CPNE1, PLTP, ATP5MC2, AC016739.2, IFITM1, BANF1, CHID1, UBXN1, SNRPA, NPC2, UQCRH, COX6C, ISOC2,
EMP3, COX7A1, TADA3, ERGIC3, GET3, DCTN3, MLST8, PDLIM4, SNRPB2, DDAH2, PFDN5, UBL7, RPL29, PARK7, CMSS1, RPL34, UROD, SEZ6L2, NDUFAF2, ZNF511, NENF, EIF3G, NSA2, LY6E, COMMD6,
C12orf57, MEA1, CSNK2B, SSR2, CZIB, LSM7, CCDC28B, MRPS21, LRPAP1, AKT1S1, NRM, RPL19, FKBP11, VKORC1, NSMCE1, TRIP6, SNRPN, RPS25, XRCC1, SNX17, MRPL51, PRAF2, AP2S1, RPS23, TCEAL9,
RPS14, ATP5MC1, PPP1R14A, TOMM6, RARRES2, ATRAID, SEC61B, NDUFAF3, CCDC85B, AC012314.1, AC012314.2, AC012314.3, AC012314.4, AC012314.5, AC012314.6, FZD2, RPS13, SRM, NPM3, TMSB4XP4, SELENOH, PAM16, MRPL4, DRAP1, PTH1R,
MRPS6, SGF29, WDR83OS, IFITM3, TMEM39B, NUTF2, STOML2, RPL24, TMA16, C19orf48P, WBP1, TIMM8B, RNASEH2C, NME4, PHPT1, NXN, RPS12, MRPS11, SNRPB, WDR46, USP11, MAP7D3, BOK, ING4, PPIH,
METRN, RPL36, POLR2G, PKIG, NACA, APRT, NDN, EVA1B, TRAPPC2L, RPS20, ARF5, SNRPF, PTMS, MRPL24, CTD-2192J16.22, MRPL17, ELOF1, AIP, SNAP47, RPL11, RPS19, RNF25, TOMM22, FAH, TIMM13,
MPV17, SF3B6, PLOD3, ELP6, RPS29, RPS17, COPS9, GPX7, RABAC1, TAF6, PNKD, NME2, PSMB5, OGFOD3, ATOX1, RPL31, LAGE3, TOMM7, RABGGTA, CKLF, RPLP2, A1BG, DYNLL1, TRMT112, TIMM44,
UXT, TXN2, RP11-231P20.6, RPS8, MRPL40, G6PC3, TMEM9, RPL18, SIX5, IFITM2, RPS15, SSBP4, RPS21, RTL8A, VPS72, NDUFB8, NDUFB11, POLD2, HSD17B10, KDELR1, RPL30, THG1L, TOMM5, SF3B4, NDUFA12,
BCKDK, SEC11A, MYG1, ISYNA1, RPL38, PDCD5, CUEDC2, SNRPD1, LAMTOR4, RPL6, LYRM4, PSMB7, PRCC, PRDX6, CTB-63M22.1, CCS, F10, APEX1, PIN4, RPL36A, MZT2A, ISLR, TMEM18, POP5, RAMP1,
EIF3K, ATP5PO, RPP21, DGCR6L, DPM3, PA2G4, SPCS1, BACC1, FIBP, NME3, NEDD8, CAMK1, RBMX2, H2AZ1, BTF3, RNASEK, RPS26, SUMO2, MRPL11, EBF4, SNRPD3, RPL10, BAD, AP2A1, GPATCH4,
TMEM256, FXYD5, TRAPPC1, RPS5, RPL26L1, RAB24, POLR3H, SNU13, MYL6B, SNRPC, TMEM256-PLSCR3, HIGD2A, MRPS12, RAB3IL1, LSM2, DPM2, ATIC, PSMB6, DTX1, NUMBL, STX8, TPRA1, P3H4, CTNNBL1, BCL2L12
